CERF complex
Macaca mulatta, Gene Ontology annotations

An ISWI complex that contains an ATPase subunit of the ISWI family (specifically SNF2L in mammals, which contain two ISWI homologs) and a CECR2 homolog. In mammals, CERF is involved in regulation of transcription from RNA polymerase II promoters.

Identifier: GO:0090537
Parent terms: is a ISWI-type complex
Aspect: cellular component
Evidence codes: IBA biological aspect of ancestor; IEA electronic annotation

Genes annotated directly (4):
- SMARCA1 (SWI/SNF related, matrix associated, actin dependent regulator of chromatin, subfamily a, member 1): part of, IEA
- CECR2 (CECR2 histone acetyl-lysine reader): part of, IBA; IEA
- LUZP1 (leucine zipper protein 1): part of, IEA
- SMARCA5 (SWI/SNF related, matrix associated, actin dependent regulator of chromatin, subfamily a, member 5): part of, IEA
